# decreased cell population growth during nitrogen starvation

Organism: Schizosaccharomyces pombe
Source: PomBase single-locus phenotype annotations

A cell growth phenotype in which cell population growth is decreased relative to normal under nitrogen starvation conditions, such as in nitrogen-deficient minimal medium.

Genes whose perturbation gives this phenotype (4):
- rhb1 (Rheb GTPase Rhb1): rhb1-D122A (amino_acid_mutation, Knockdown, cell growth assay) PMID:10835385
- tsc2 (Rheb GAP, tuberin Tsc2): tsc2delta (deletion, cell growth assay) PMID:23934889
- gaf1 (DNA-binding transcription factor, nutrient sensing, zf-GATA-type Gaf1): gaf1delta (deletion, cell growth assay) PMID:22900017
- lkh1 (dual-specificity): lkh1delta (deletion, cell growth assay) PMID:23376070

Identifier: FYPO:0000709
Synonyms: decreased cell population growth during nitrogen depletion; decreased cell population growth during nitrogen deprivation; decreased cell population growth in response to nitrogen starvation
Parent terms: is a decreased cell population growth
